Organism: Mus musculus
Source: Enrichr library MGI Mammalian Phenotype Level 4 2024
Set type: genes associated with a phenotype
Resource: http://www.informatics.jax.org/

Genes (21):
Acox1, Apc, Apoe, Cavin1, Ces1g, Coq8a, Cpt1c, Cyb5r4, Dlk1, Kdm3a, Lepr, Lmf1, Lpl, Lrp6, Nos3, Pparg, Rasa3, Rrm2b, Slc37a4, Slc52a3, Wrn

Gene set: Hyperlipidemia MP:0001548
